Relations of Homo sapiens RNF187 in curated interaction databases, through Pathway Commons

RNF187 interacts with AJUBA (BioGRID) [PMID 33961781]; AMBRA1 (BioGRID) [PMID 30166453, 33961781]; CUL2 (IntAct/BioGRID) [PMID 21145461, 33961781]; CUL3 (BioGRID) [PMID 35563538]; CUL5 (IntAct/BioGRID) [PMID 28514442, 33961781]; DUSP4 (BioGRID) [PMID 27432908]; ELOB (BioGRID) [PMID 31253590]; ISL2 (BioGRID) [PMID 33961781]; JUN (BioGRID) [PMID 20852630, 23624934]; LANCL3 (BioGRID) [PMID 33961781]; LHX6 (IntAct/BioGRID) [PMID 26186194, 28514442, 33961781]; MOV10 (BioGRID) [PMID 22658674]; NEDD8 (IntAct/BioGRID) [PMID 21145461]; NXF1 (BioGRID) [PMID 22658674]; PRMT1 (BioGRID) [PMID 23624934]; RSAD2 (BioGRID) [PMID 31812350]; S100A2 (BioGRID) [PMID 33961781]; S100P (BioGRID) [PMID 33961781]; SHFL (BioGRID) [PMID 33961781]; TOMM70 (IntAct) [PMID 34232536]; TP53 (BioGRID) [PMID 35165289]; TRIM44 (IntAct/BioGRID) [PMID 28514442, 33961781]; TRIM7 (BioGRID) [PMID 35893676, 35982226]; WDR83 (IntAct/BioGRID) [PMID 26186194, 28514442, 33961781]; XRN1 (BioGRID) [PMID 15231747].
RNF187 interacts with YAP1 (BioGRID) [PMID 32198343, 32896069]; ZBTB42 (IntAct/BioGRID) [PMID 28514442, 33961781]; ZNF417 (IntAct/BioGRID) [PMID 32296183]; ZNF460 (BioGRID) [PMID 33961781]; ZNF550 (BioGRID) [PMID 33961781]; ZNF562 (IntAct/BioGRID) [PMID 26186194, 28514442, 33961781]; ZNF653 (BioGRID) [PMID 33961781]; ZNF669 (IntAct/BioGRID) [PMID 28514442, 33961781]; ZNF74 (BioGRID) [PMID 33961781]; ZNF835 (IntAct/BioGRID) [PMID 32296183].